Organism: Danio rerio
Source: Gene Ontology annotations
Aspect: biological process
Evidence codes: IEA electronic annotation; IGI genetic interaction; IMP mutant phenotype

Genes annotated directly (12):
- smyd1a (SET and MYND domain containing 1a): acts upstream of or within, IMP PMID:29331378
- qkia (QKI, KH domain containing, RNA binding a): acts upstream of or within, IGI with ZFIN:ZDB-GENO-110523-9, ZFIN:ZDB-MRPHLNO-171116-2 PMID:28867488 | involved in, IEA
- popdc1 (popeye domain cAMP effector 1): acts upstream of or within, IMP PMID:26642364
- tpm3 (tropomyosin 3): acts upstream of or within, IMP PMID:28867488
- ttn.1 (titin, tandem duplicate 1): acts upstream of or within, IMP PMID:17678642; IGI with ZFIN:ZDB-GENO-241202-3 PMID:38429495
- qki2 (QKI, KH domain containing, RNA binding 2): acts upstream of or within, IGI with ZFIN:ZDB-GENO-110523-9, ZFIN:ZDB-MRPHLNO-171116-2 PMID:28867488 | involved in, IEA
- qkib (QKI, KH domain containing, RNA binding b): involved in, IEA
- myo18aa (myosin XVIIIAa): acts upstream of or within, IMP PMID:25160974
- tango2 (transport and golgi organization 2 homolog (Drosophila)): acts upstream of or within, IMP PMID:37577943
- srpk3 (SRSF protein kinase 3): acts upstream of or within, IGI with ZFIN:ZDB-GENO-241202-3 PMID:38429495
- gne (glucosamine (UDP-N-acetyl)-2-epimerase/N-acetylmannosamine kinase): acts upstream of or within, IMP PMID:36353515
- styxl2 (serine/threonine/tyrosine interacting like 2): acts upstream of or within, IMP PMID:24203884

Further genes annotated to more specific terms (3):
lmod3, mef2ca, tcap

GO term: skeletal myofibril assembly
The process whose specific outcome is the progression of the skeletal myofibril over time, from its formation to the mature structure. A skeletal myofibril is a myofibril specific to skeletal muscle cells.
Identifier: GO:0014866
Parent terms: is a myofibril assembly
Child terms with annotated genes: skeletal muscle thin filament assembly (3); skeletal muscle myosin thick filament assembly (3)
